Set: rax
Species: Homo sapiens
Database: Harmonizome dataset MotifMap Predicted Transcription Factor Targets
Description: retina and anterior neural fold homeobox. This gene encodes a homeobox-containing transcription factor that functions in eye development. The gene is expressed early in the eye primordia, and is required for retinal cell fate determination and also regulates stem cell proliferation. Mutations in this gene have been reported in patients with defects in ocular development, including microphthalmia, anophthalmia, and coloboma.[provided by RefSeq, Oct 2009] (NCBI Entrez Gene Database, 30062)
Set type: transcription factor
Association: target gene-transcription factor associations predicted using known transcription factor binding site motifs
Measurement: association by computational motif search

Genes (3):
COL1A2, SF1, TFAP2A
